OLA1
Homo sapiens, Harmonizome dataset Pathway Commons Protein-Protein Interactions

Obg-like ATPase 1.  (NCBI Entrez Gene Database, 29789)

Link: http://www.ncbi.nlm.nih.gov/gene/29789
Set type: interacting protein
Association: protein-protein associations from low-throughput or high-throughput protein-protein interaction data
Measurement: association by data aggregation

Genes (1318):
AARS1, ABCD1, ABCF1, ABCF3, ACACA, ACAT2, ACIN1, ACLY, ACOT13, ACOT8, ACSL4, ACSS2, ACTA2, ACTB, ACTBL2, ACTG1, ACTG2, ACTL6A, ACTN1, ACTN2, ACTN3, ACTN4, ACTR1A, ACTR2, ACTR3,
ADK, ADNP, AFDN, AFG2A, AFG2B, AFG3L2, AGPAT5, AGR2, AHCY, AHNAK, AIMP1, AIMP2, AKR1C1, ALAD, ALDH18A1, ALDH1B1, ALDH1L2, ALDH2, ALDOA, ALDOC, ALYREF, ANAPC1, ANLN, ANP32B, ANPEP,
ANXA1, ANXA11, ANXA2, ANXA7, AP1B1, AP2A1, AP2A2, AP2B1, AP2M1, AP3B1, AP3S1, APBB1IP, APEH, APEX1, API5, APOBEC3C, AQR, ARAP1, ARCN1, ARF1, ARF4, ARF5, ARF6, ARFGEF2, ARHGAP1,
ARHGAP35, ARHGAP4, ARHGDIB, ARHGEF1, ARHGEF2, ARHGEF7, ARID1A, ARL2, ARNT2, ARPC1A, ARPC3, ARPC4, ARRB1, ASAH1, ASCC2, ASNS, ATAD1, ATAD3A, ATAD3C, ATF7, ATG7, ATL3, ATM, ATP1A1, ATP1A2,
ATP1A3, ATP1A4, ATP2A1, ATP2A2, ATP2A3, ATP2B1, ATP2B2, ATP2B3, ATP2B4, ATP4A, ATP5F1A, ATP5F1B, ATP5F1C, ATP6V1A, ATP6V1B2, ATP6V1H, ATR, ATRX, ATXN10, AURKA, AURKB, BABAM1, BABAM2, BAG2, BAG3,
BAG6, BARD1, BAZ1A, BCAS2, BCL11A, BCL6, BCL7C, BCLAF1, BLM, BMP2K, BPNT1, BRCA1, BRD8, BRIX1, BROX, BTAF1, BUB1, BUB1B, BUB3, BZW1, BZW2, C11orf58, C1QBP, CACNA1A, CACYBP,
CAMK2D, CAND1, CANX, CAP1, CAPG, CAPN2, CAPZA1, CAPZA2, CAPZB, CARD9, CARS1, CASP3, CAT, CBS, CBX3, CCDC22, CCDC8, CCNB1, CCNT1, CCT2, CCT3, CCT4, CCT5, CCT6A, CCT7,
CCT8, CD9, CDC16, CDC23, CDC27, CDC37, CDC5L, CDC73, CDK1, CDK12, CDK3, CDK9, CDKN2A, CDKN2AIP, CELF2, CES2, CFL1, CHD1L, CHD3, CHD4, CHD7, CHD8, CHEK1, CHERP, CHI3L1,
CKAP4, CKAP5, CLGN, CLIC2, CLIC5, CLNS1A, CLP1, CLTA, CLTB, CLTC, CLTCL1, CNN2, CNOT1, CNOT10, CNOT11, CNOT3, COASY, COG1, COG4, COG6, COLGALT1, COMT, COPA, COPB1, COPB2,
COPE, COPG1, COPG2, COPS2, COPS3, COPS4, COPS5, COPS6, COPS7A, COPS7B, COPS8, COPZ1, CORO1B, CORO1C, CORO7, CPNE1, CPNE3, CPSF1, CPSF2, CPSF3, CPSF4, CPSF6, CPSF7, CPT1A, CSDE1,
CSE1L, CSK, CSMD1, CSNK2A1, CSNK2B, CSTF3, CTNNA1, CTPS1, CTPS2, CTTN, CUL1, CUL2, CUL3, CUL4A, CUL4B, CUL7, CUL9, CWC27, CYFIP1, CYFIP2, CYRIA, CYRIB, DAB2, DARS1, DCTN1,
DCTN2, DDB1, DDOST, DDX1, DDX17, DDX18, DDX19A, DDX19B, DDX21, DDX23, DDX39A, DDX39B, DDX3X, DDX41, DDX42, DDX46, DDX47, DDX49, DDX5, DDX6, DEPDC7, DHCR24, DHCR7, DHX15, DHX30,
DHX8, DHX9, DIAPH1, DIAPH3, DIDO1, DIMT1, DLD, DLST, DMAP1, DNAAF5, DNAH9, DNAJA1, DNAJA2, DNAJB1, DNAJC13, DNAJC8, DNAJC9, DNM1, DNM1L, DNM2, DNM3, DOCK1, DOCK2, DOCK8, DPF2,
DPYSL2, DRG1, DROSHA, DSP, DSTN, DTYMK, DYNC1H1, DYNC1I2, DYNC1LI2, E2F3, EBF1, EBNA1BP2, ECPAS, EEF1A1, EEF1B2, EEF1D, EEF1E1, EEF1G, EEF2, EEFSEC, EFHD2, EFTUD2, EHD1, EHD4, EHMT1,
EIF2AK2, EIF2AK3, EIF2S1, EIF2S2, EIF2S3, EIF3B, EIF3D, EIF3E, EIF3F, EIF3G, EIF3H, EIF3I, EIF3K, EIF3L, EIF4A1, EIF4A2, EIF4A3, EIF4ENIF1, EIF4G1, EIF4G2, EIF4G3, EIF4H, EIF5, EIF5B, ELAVL1,
ELF1, ELMO1, ELMO2, EMG1, ENAH, ENO1, EPB41, EPB41L2, EPHB6, EPN1, EPPK1, EPRS1, EPS15, EPS8L2, ERCC5, ERGIC3, ERLIN1, ERLIN2, ESYT1, ESYT2, ETF1, ETV6, EXOC1, EXOC2, EXOC3,
EXOC4, EXOC5, EXOC7, EXOSC10, EXOSC6, EZR, FAF2, FANCD2, FANCI, FAR1, FARSB, FASN, FAU, FBXW8, FDFT1, FEN1, FERMT1, FERMT3, FHOD1, FIG4, FIP1L1, FKBP8, FLNA, FLNB, FLNC,
FLOT1, FLOT2, FN1, FNTB, FSCN1, FUBP1, FUS, FYTTD1, G3BP2, G6PD, GALE, GALK1, GAPDH, GAR1, GARS1, GART, GATAD2A, GATAD2B, GCN1, GDI1, GDI2, GEMIN4, GFPT1, GFPT2, GLMN,
GLRX3, GLUD1, GMPS, GNA12, GNA13, GNA14, GNAI2, GNAI3, GNAL, GNAO1, GNAS, GNAT3, GNE, GPA33, GPN1, GPRC5C, GRB2, GRK2, GRK3, GRK5, GSDME, GSPT1, GSS, GSTK1, GSTO1,
GTF2F2, GTF2I, GTF3C1, GTF3C2, GTF3C3, GTF3C4, GTPBP4, GULP1, H1-5, H2AC1, H2AZ2, H2BC11, H2BC12L, HADHA, HADHB, HARS1, HARS2, HAT1, HBS1L, HDAC1, HDAC2, HDAC4, HDAC5, HDAC9, HDGF,
HDLBP, HEATR3, HELLS, HELZ2, HIP1R, HIRA, HLTF, HMGA1, HMGB1, HMGB2, HMGB3, HNF1A, HNRNPA0, HNRNPA1, HNRNPA2B1, HNRNPA3, HNRNPAB, HNRNPC, HNRNPD, HNRNPDL, HNRNPF, HNRNPH1, HNRNPH2, HNRNPK, HNRNPL,
HNRNPM, HNRNPR, HNRNPU, HNRNPUL1, HSF4, HSP90AA1, HSP90AA2P, HSP90AA4P, HSP90AB1, HSP90AB2P, HSP90AB4P, HSP90B1, HSPA12A, HSPA1B, HSPA4, HSPA5, HSPA8, HSPA9, HSPB1, HSPD1, HSPG2, HTATSF1, HUWE1, IARS1, IDH1,
IDH2, IDI1, IDI2, IGF2BP3, IGF2R, IK, IKBIP, IKBKB, IKBKG, ILF2, ILF3, ILK, ILKAP, IMMT, IMPDH2, INTS1, INTS12, INTS13, INTS3, IPO4, IPO5, IPO7, IPO8, IPO9, IQGAP1,
IQGAP2, IQGAP3, ITGA4, ITGA5, ITGAV, ITGB1, ITGB2, IVNS1ABP, KANK2, KARS1, KCTD12, KDM1A, KDM2A, KHDRBS1, KHSRP, KIDINS220, KIF11, KIF13B, KIF21A, KIF27, KIF2C, KIF4A, KIF5A, KIF5B, KIF5C,
KIFBP, KLC1, KLC4, KMT2B, KMT2D, KNTC1, KPNA1, KPNA2, KPNB1, KRT1, KRT10, KRT18, KRT2, KRT31, KRT5, KTI12, KTN1, LANCL1, LAP3, LARS1, LASP1, LCP1, LDHA, LDHB, LDLRAP1,
LGALS1, LGALS4, LIMS1, LMAN2, LMNA, LPAR2, LPAR4, LPCAT1, LPCAT2, LRBA, LRPPRC, LRRC40, LRRC47, LRRC59, LRRC8C, LRWD1, LSM1, LSM12, LTN1, LUC7L2, M6PR, MACF1, MAD1L1, MAGED2, MAP2K2,
MAP2K3, MAP2K7, MAP4, MAP7, MAPK1, MAPK3, MAPK8, MAPK8IP3, MAPRE1, MARS1, MATR3, MBD3, MCM2, MCM3, MCM4, MCM6, MDH2, MDM2, MDN1, MED23, MED4, METAP2, METTL13, MINPP1, MLH1,
MLKL, MOGS, MORF4L1, MORF4L2, MPP1, MRE11, MROH1, MRPL13, MRPS23, MRPS28, MRPS34, MRPS6, MRTO4, MSH2, MSH6, MSN, MTA2, MTMR6, MVB12A, MVP, MX1, MYH10, MYH11, MYH14, MYH9,
MYL12B, MYL4, MYL6, MYL6B, MYO15B, MYO1B, MYO1C, MYO1E, MYO1F, MYO6, NAA15, NACA, NACC1, NADSYN1, NAP1L1, NAPA, NAPG, NARS1, NARS2, NAT10, NBN, NCAPD2, NCAPG, NCAPH, NCBP1,
NCKAP1, NCKAP1L, NCOR1, NCOR2, NCSTN, NDC80, NDUFA2, NDUFA5, NDUFA7, NDUFA9, NDUFS1, NDUFS3, NDUFV2, NECAP2, NEDD4, NEDD8, NEK9, NELFB, NELFCD, NFIC, NHP2, NIBAN1, NIBAN2, NIPBL, NKRF,
NOLC1, NOMO1, NONO, NOP58, NPM1, NR2C2, NR2F2, NR2F6, NRDC, NSF, NSUN5, NTPCR, NUCLEOLIN, NUDC, NUDT16L1, NUF2, NUP153, NUP155, NUP205, NUP210, NUP37, OGDH, OGDHL, OPLAH, ORC2,
ORC3, OSBP, OSBPL1A, OTULINL, OXSR1, PA2G4, PABPC1, PABPC3, PABPC4, PABPN1, PAFAH1B2, PAICS, PAK1, PAK4, PANX3, PARP12, PARP4, PARVA, PARVB, PAXIP1, PBRM1, PCBP1, PCBP2, PCDH9, PCF11,
PCNA, PDAP1, PDCD10, PDCD5, PDCD6, PDCD6IP, PDHA1, PDHB, PDIA3, PDIA6, PDLIM5, PDLIM7, PDXK, PELP1, PFKFB2, PFKL, PFKM, PFKP, PGAM5, PGK1, PHB1, PHGDH, PI4KA, PICALM, PIK3R4,
PIP4K2C, PKM, PKN2, PKP3, PLA2G4A, PLAA, PLCD3, PLEC, PLEK2, PLIN3, PLK1, PLOD1, PLOD3, PLPP3, PLRG1, PLS1, PLS3, PNN, POGZ, POLD1, POLE, POLR1C, POLR2A, POLR2C, POLR2E,
POU2F3, PPA2, PPARGC1A, PPIA, PPIB, PPID, PPM1G, PPP1CA, PPP1CB, PPP1CC, PPP1R8, PPP2CA, PPP2CB, PPP2R1A, PPP2R1B, PPP2R2A, PPT1, PRDX1, PRDX3, PRDX6, PRKACA, PRKACB, PRKAG1, PRKCA, PRKCB,
PRKCD, PRKDC, PRMT1, PRMT5, PRPF19, PRPF4, PRPF40A, PRPF6, PRPF8, PRPS2, PRR4, PSIP1, PSMA2, PSMA5, PSMA6, PSMB1, PSMB2, PSMB3, PSMB5, PSMC1, PSMC2, PSMC3, PSMC4, PSMC5, PSMC6,
PSMD1, PSMD11, PSMD12, PSMD13, PSMD14, PSMD2, PSMD3, PSMD6, PSMD7, PSMG1, PSMG2, PTBP1, PTER, PTGES3, PTK2B, PUF60, PUM2, PURA, PWP1, PYCR3, PYGB, QARS, QKI, RAB10, RAB11A,
RAB11B, RAB35, RAB5B, RAB5C, RAB7A, RABGAP1, RAC1, RAC2, RACGAP1, RACK1, RAD18, RAD21, RAD50, RAE1, RALY, RAN, RANBP2, RANGAP1, RAP1B, RAP1GDS1, RAP2B, RARS1, RBBP4, RBBP5, RBBP7,
RBM10, RBM12, RBM14, RBM15, RBM17, RBM39, RBM4, RBM45, RBMX, RBX1, RCC1, RCC2, RCOR1, RFC2, RFC3, RFC4, RFC5, RIF1, RING1, RIOK1, RNF2, RNH1, RNPEP, ROCK2, RPA1,
RPA2, RPL10A, RPL12, RPL13, RPL13A, RPL14, RPL15, RPL19, RPL21, RPL22, RPL23A, RPL24, RPL27A, RPL28, RPL29, RPL3, RPL31, RPL35, RPL36, RPL4, RPL5, RPL6, RPL7, RPL7A, RPL8,
RPLP0, RPLP2, RPN1, RPS10, RPS14, RPS15, RPS16, RPS18, RPS19, RPS23, RPS24, RPS25, RPS26, RPS3, RPS6KA1, RPS6KA2, RPS6KA3, RPS6KA4, RPS6KB2, RPS7, RRM1, RSU1, RTCB, RTRAF, RUVBL1,
RUVBL2, SAE1, SAR1A, SART1, SART3, SCAMP3, SCCPDH, SCFD2, SCP2, SCRIB, SCYL1, SCYL2, SDCBP, SDCCAG8, SDHA, SEC22B, SEC23A, SEC23B, SEC24C, SEC31B, SEC61B, SEC63, SEH1L, SENP7, SEPSECS,
SEPTIN2, SEPTIN7, SEPTIN9, SERBP1, SERPINB1, SERPINB6, SERPINB8, SERPINH1, SET, SETX, SF1, SF3A1, SF3A3, SF3B1, SF3B2, SF3B3, SF3B4, SFPQ, SFXN3, SGK1, SGTA, SH3BP1, SHOC2, SHROOM3, SIN3A,
SIPA1, SKP1, SLC1A5, SLC25A1, SLC25A12, SLC25A13, SLC25A24, SLC3A2, SLC7A5, SMAP2, SMARCA2, SMARCA5, SMARCAD1, SMARCB1, SMARCC1, SMARCC2, SMARCD1, SMARCE1, SMC1A, SMC2, SMC3, SMC4, SMCHD1, SMG1, SMG5,
SMG7, SMN2, SMO, SNAP23, SND1, SNRNP200, SNRNP40, SNRNP70, SNRPA, SNRPB, SNRPB2, SNRPD3, SNRPE, SNRPF, SNU13, SNUPN, SNW1, SNX2, SOX2, SPEN, SPTAN1, SPTBN1, SPTLC2, SQOR, SQSTM1,
SRI, SRP14, SRP19, SRP54, SRP68, SRP72, SRPRA, SRRM1, SRRM2, SRSF1, SRSF11, SRSF2, SRSF3, SRSF5, SRSF6, SRSF7, SRSF9, SSB, SSBP1, ST13, ST13P4, STAG1, STARD10, STAT1, STAT3,
STIP1, STOM, STON2, STRN3, STUB1, STX4, STXBP2, STXBP3, SUB1, SUGT1, SUN2, SUPT16H, SUPT5H, SUPV3L1, SURF4, SYMPK, SYNCRIP, TAF12, TAF9, TAGLN2, TALDO1, TAOK1, TARDBP, TARS1, TBL1XR1,
TCP1, TDRD12, TECR, TFAM, TFRC, TGM2, THOC1, THOC2, THRAP3, TIAL1, TIMM50, TK1, TKFC, TKT, TLN1, TMPO, TNFRSF8, TNPO1, TNPO2, TOX4, TP53, TP53BP1, TP53I3, TPM3, TPP1,
TPR, TPT1, TRAF1, TRAF3IP3, TRAP1, TRIB3, TRIM28, TRIP12, TRIP13, TRUB1, TSG101, TSPAN10, TSPYL4, TTC39B, TTC9C, TTK, TTLL12, TUBA3E, TUBA4A, TUBAL3, TUBB, TUBB1, TUBB2A, TUBB3, TUBB4A,
TUBB4B, TUBB6, TUBB8, TUBG1, TUBGCP2, TUBGCP3, TUFM, TWF1, TXNRD1, U2AF1, U2AF2, U2SURP, UBA1, UBA5, UBA52, UBA7, UBC, UBE2L3, UBE2M, UBE2N, UBE2O, UBE2Q1, UBE3C, UBL4A, UBQLN1,
UBXN1, UCHL5, UNC45A, UPF1, UPF2, UQCRC2, USP15, USP28, USP39, USP48, USP7, UTP6, VAC14, VAPA, VARS1, VASP, VCL, VCP, VDAC2, VIM, VPS26A, VPS28, VPS33B, VPS35, VRK1,
VSNL1, WAPL, WASHC5, WDR11, WDR18, WDR33, WDR35, WDR5, WDR77, WIZ, WNK4, WNT16, XPO1, XPO4, XPO5, XPO6, XPO7, XPOT, XRCC4, XRCC5, XRCC6, XRN2, YBX1, YBX3, YES1,
YTHDC2, YTHDF2, YWHAB, YWHAE, YWHAG, YWHAH, YWHAQ, YWHAZ, YY1, ZMPSTE24, ZMYND8, ZNF326, ZNF346, ZNF443, ZNF638, ZW10, ZWILCH, ZYX
